Gene set: H2595
Species: Homo sapiens
Database: Harmonizome dataset COSMIC Cell Line Gene CNV Profiles
Description: cell line derived from -666 (Catalogue of Somatic Mutations In Cancer)
Set type: cell line
Association: gene-cell line associations by copy number variation of gene across cell lines
Measurement: copy number variation by microarray

Low copy number (47):
POC1A LINC00696 RPL29 DUSP7 LRRC37A4P LRRC37A3 ARL17A MIR876 MIR873 C9orf72 IFNK EQTN MOB3B REXO6P LRRC19 SIGLEC14 CAAP1 PLAA TEK IFT74 MIR491 SNORA30 LINGO2 LOC100506422 TUSC1
FOCAD HACD4 IFNB1 IFNW1 IZUMO3 IFNA21 IFNA4 IFNA17 IFNA16 IFNA14 IFNA7 IFNA10 IFNA22P IFNA5 ELAVL2 KLHL9 IFNA6 IFNA13 IFNA2 IFNA8 IFNA1 IFNE
